# 20670856-Table2

Organism: Homo sapiens
Source: Harmonizome dataset GeneSigDB Published Gene Signatures
Set type: PubMedID
Association: gene-PubMedID associations by PubMedID of publication reporting gene signature
Measurement: association by data aggregation

Genes (30):
- COMP (cartilage oligomeric matrix protein)
- MS4A12 (membrane spanning 4-domains A12)
- PIGR (polymeric immunoglobulin receptor)
- HLA-DRA (major histocompatibility complex, class II, DR alpha)
- SPOCK1 (SPARC (osteonectin), cwcv and kazal like domains proteoglycan 1)
- SALL4 (spalt like transcription factor 4)
- REEP1 (receptor accessory protein 1)
- MAPK12 (mitogen-activated protein kinase 12)
- COL11A1 (collagen type XI alpha 1 chain)
- NTM (neurotrimin)
- SLC39A2 (solute carrier family 39 member 2)
- MMP11 (matrix metallopeptidase 11)
- TCN1 (transcobalamin 1)
- IGF2 (insulin like growth factor 2)
- HLA-DRB4 (major histocompatibility complex, class II, DR beta 4)
- HTR4 (5-hydroxytryptamine receptor 4)
- SLC26A3 (solute carrier family 26 member 3)
- NXPE4 (neurexophilin and PC-esterase domain family member 4)
- SERPINB5 (serpin family B member 5)
- DEFB1 (defensin beta 1)
- CA9 (carbonic anhydrase 9)
- STMN3 (stathmin 3)
- HOXB8 (homeobox B8)
- KRT17 (keratin 17)
- SELENBP1 (selenium binding protein 1)
- TNFRSF11B (TNF receptor superfamily member 11b)
- CLEC4D (C-type lectin domain family 4 member D)
- CEACAM7 (CEA cell adhesion molecule 7)
- MCOLN2 (mucolipin TRP cation channel 2)
- DAZ4 (deleted in azoospermia 4)

Study: PMID:20670856
Link: http://genesigdb.org/genesigdb/signaturedetail.jsp?signatureId=20670856-Table2
